Organism: Homo sapiens
Source: miEAA, NPInter mature

microRNAs (29):
- hsa-miR-103a-2-5p
- hsa-miR-107
- hsa-miR-1252-5p
- hsa-miR-1276
- hsa-miR-1283
- hsa-miR-142-3p
- hsa-miR-155-3p
- hsa-miR-15a-3p
- hsa-miR-15b-3p
- hsa-miR-16-1-3p
- hsa-miR-195-3p
- hsa-miR-202-3p
- hsa-miR-24-1-5p
- hsa-miR-24-2-5p
- hsa-miR-29a-3p
- hsa-miR-3146
- hsa-miR-3148
- hsa-miR-3160-3p
- hsa-miR-34a-3p
- hsa-miR-424-3p
- hsa-miR-4311
- hsa-miR-494-3p
- hsa-miR-497-3p
- hsa-miR-505-3p
- hsa-miR-548n
- hsa-miR-556-3p
- hsa-miR-567
- hsa-miR-590-3p
- hsa-miR-93-3p

microRNA set: PRKCI
